Klippel-Feil syndrome 4
Xenopus laevis, Alliance of Genome Resources disease annotations

A Klippel-Feil syndrome that has material basis in homozygous mutation in the MYO18B gene on chromosome 22q12.

Identifier: DOID:0080592
Synonyms: KFS4; Klippel-Feil anomaly-myopathy-facial dysmorphism syndrome; Klippel-Feil syndrome 4, autosomal recessive, with myopathy and facial dysmorphism; Klippel-Feil syndrome 4, autosomal recessive, with nemaline myopathy and facial dysmorphism; MYO18B-related condition; MYO18B-RELATED DISORDERS
Parent terms: is a autosomal recessive disease; is a Klippel-Feil syndrome; is a nemaline myopathy; is a Craniofacial Abnormalities
Evidence codes: IEA electronic annotation

Associated genes (1):
- myo18b.L (myosin 18b L homeolog): implicated via orthology, IEA based on MYO18B (Hsa)
